Organism: Dictyostelium discoideum
Source: Gene Ontology annotations
Aspect: cellular component
Evidence codes: EXP inferred from experiment; IDA direct assay; IEA electronic annotation; IMP mutant phenotype; TAS traceable author statement

Genes annotated directly (30):
- alp (alkaline phosphatase): located in, IDA PMID:565823
- ap2a1-1 (adaptor-related protein complex 2, alpha subunit): located in, IDA PMID:19692567
- ap2a1-2 (adaptor-related protein complex 2, alpha subunit): located in, IDA PMID:19692567
- cadA (calcium-dependent cell adhesion molecule-1): located in, IDA PMID:19875452; IDA PMID:9265658
- calA (hypothetical protein): located in, IDA PMID:11220631; IDA PMID:1629238; IEA
- clmA (ANTH domain-containing protein): located in, IDA PMID:17050736; IDA PMID:19692567
- cln3 (Batten's disease protein Cln3 family protein): located in, IDA PMID:25330233; IMP (part of mitotic cytokinesis) PMID:30251676
- cln5 (hypothetical protein): located in, TAS PMID:38272448
- DDB_G0268928 (phosphoesterase, PA-phosphatase related-family protein): located in, IDA PMID:39286488
- DDB_G0280955 (RabGAP/TBC domain-containing protein): located in, IDA PMID:18636095
- DDB_G0283629 (cation diffusion facilitator family protein): located in, IDA PMID:30404827
- dymB (dynamin B): located in, IDA PMID:21086149
- epnA (hypothetical protein): located in, IDA PMID:19692567
- gol (hypothetical protein): located in, IDA PMID:11229601
- gppA (glycoprotein gp100): located in, IDA PMID:16787542
- lvsA (BEACH domain-containing protein): located in, IDA PMID:11872142; IDA PMID:18636095
- mgp1 (Cdc15/Fes/CIP4 domain-containing protein): located in, IDA PMID:18334553; IEA
- myoJ (hypothetical protein): located in, IDA PMID:18650439; IEA
- phgA (RabGAP/TBC domain-containing protein): located in, IDA PMID:18636095
- rab11A (Rab GTPase): part of, IDA PMID:18636095
- rab11C (Rab GTPase): located in, IDA PMID:18636095
- rab14 (Rab GTPase): located in, EXP PMID:12186956; EXP PMID:8898366; IEA
- rab8A (Rab GTPase): is active in, IDA PMID:18636095
- racH (Rho GTPase): part of, IDA PMID:17004322
- rhgA (Rh-like protein/ammonium transporter): located in, IDA PMID:11220631; IDA PMID:11865029; IDA PMID:16478785; IEA
- tspC (tetraspanin family protein): located in, IDA PMID:27597994
- vamp7B (longin domain-containing protein): located in, IDA PMID:19692567
- vatA (vacuolar H+-ATPase A subunit): located in, IDA PMID:11220631; IDA PMID:11865029; IDA PMID:8126094
- vti1A (v-SNARE family protein): located in, IDA PMID:19692567
- vwkA (Alpha kinase family protein): is active in, IDA PMID:15728726; IDA PMID:19843280

Genes annotated directly: located in, IEA (5):
abpA, calB, mgp2, mgp3, mgp4

Shown not to apply (1):
- vmp1 (TMEM49 family protein): located in, IDA PMID:18550798

Further genes annotated to more specific terms (25):
- amtB (ammonium transporter)
- cpnA (copine A)
- Dd5P4 (RhoGAP domain-containing protein)
- DDB_G0274805 (SH3 domain-containing protein)
- DDB_G0275301 (hypothetical protein)
- DDB_G0275815 (natural resistance-associated macrophage protein)
- DDB_G0277971 (vacuolar ATP synthase subunit G)
- p2xA (P2X receptor)
- p2xB (hypothetical protein)
- p2xC (hypothetical protein)
- p2xD (hypothetical protein)
- p2xE (hypothetical protein)
- patA (P-type ATPase)
- pcp (hypothetical protein)
- rab2A (Rab GTPase)
- rabS (Rab GTPase)
- vatB (vacuolar H+ ATPase B subunit)
- vatC (H(+)-transporting ATPase)
- vatD-1 (vacuolar ATPase subunit DVA41)
- vatD-2 (vacuolar ATPase subunit DVA41)
- vatE (vacuolar H+-ATPase E subunit)
- vatF (vacuolar H+ ATPase F subunit)
- vatH (vacuolar ATP synthase subunit H)
- vatM (vacuolar ATPase transmembrane subunit)
- vatP (vacuolar ATPase proteolipid subunit)

GO term: contractile vacuole
A specialized vacuole of eukaryotic cells, especially Protozoa, that fills with water from the cytoplasm and then discharges this externally by the opening of contractile vacuole pores. One of its functions is osmoregulatory.
Identifier: GO:0000331
Parent terms: is a vacuole; is a cytoplasmic vesicle; part of contractile vacuole complex
Child terms with annotated genes: contractile vacuolar membrane (35)
